Organism: Gallus gallus
Source: Gene Ontology annotations
Aspect: biological process
Evidence codes: IEA electronic annotation

Genes annotated directly (1):
- IMPA2 (inositol monophosphatase 2): involved in, IEA

Further genes annotated to more specific terms (4):
SLC13A2, CDH1, SLC13A5, ADCY7

GO term: response to lithium ion
Any process that results in a change in state or activity of a cell or an organism (in terms of movement, secretion, enzyme production, gene expression, etc.) as a result of a lithium (Li+) ion stimulus.
Identifier: GO:0010226
Parent terms: is a response to metal ion
Child terms with annotated genes: cellular response to lithium ion (4)
